# ZNF7 (zinc finger protein 7)

Organism: Homo sapiens
Source: ChEA3, ARCHS4 co-expression library
Content: the 300 genes whose expression follows the factor's most closely across public RNA-seq samples

Co-expressed genes (300):
CA5A ZBTB8B FAM221A TRIM73 TSLIG3C ZNF793 SLC35E3 ZNF713 ZNF556 MPV17L TCF23 PKD1L2 ZBTB8A MCF2L2 HCAR1 ZNF891 TLCD2 AP4S1 KIR3DX1 RPS6KA5 NPFFR1 METTL21A GTF2IRD2 TRIM72 C5AR2
WTIP TMEM266 CCDC122 ZNF26 MORN3 OPA3 RILPL1 GEMIN6 ZNF554 ACOT11 OLA1P3 ZNF665 OR7D2 ZNF716 MOGAT3 ZNF774 BCAS4 IZUMO2 TMEM192 NMNAT1 LRRC57 P2RX5-TAX1BP3 ZNF8 NUGGC ZNF506
SPIRE2 PGBD4 SH2D3A ZNF431 ZNF383 MRPS17P1 ZNF70 PXMP4 GABPB2 PCDHB1 TMEM212 ZNF850 CYSLTR1 CNKSR3 SPRYD4 U2AF2 KCTD19 POLR2J3 ZNF785 ADGRD2 ATXN7L3 PCDHA4 SCLY PPP5D1P MTO1
ZNF382 HERC2P8 HERC2P5 IDO2 ASB3 GNB1 PDZD7 ZNF445 SCAND2P PCBD2 HINFP RDH13 ASPA SLC25A16 TMEM105 ZNF557 TSPAN10 CFAP74 WDPCP ZNF674 ACBD7 KIF6 HNRNPA1P54 ISY1-RAB43 C2CD3
ATP1A4 CATSPERG ADAMTSL3 PDE4C AGO3 SPATA6L ZNF500 FAM227A TMEM213 ZNF99 CNR2 RBM22P2 FAM228B PCDHGA6 CCDC125 SFXN2 F2RL3 ZNF320 TFAP4 GANAB METTL2B LINC02210 SLC25A45 APH1A PAAF1
STPG1 DMC1 MPLKIP XPNPEP3 PCDHA9 SZRD1 HYKK RPP14 HELB KCNG4 ZBTB25 NUCB1 ZNF843 TCEANC2 PDCD6IPP2 FOXL2NB ORC4 PSPN DLEU1 ARF3 RNFT2 CLN3 COX18 SLC26A8 HTN1
ZNF490 ZDHHC24 PRR19 CFAP54 SLC36A2 NFE2L1 INO80C SLC27A5 TERB1 UPF1 TAF8 KCNJ14 USHBP1 PDE11A CYB5R5 OPRD1 AP1M1 FBXO48 MTFMT SLC52A1 SLC14A2 USP8 HYPK ZNF101 ZNF829
GTF2IP7 CFAP92 ABHD1 GALR1 CLN5 RAD23B LHFPL5 CFAP69 CA5B PROSER3 DAPK2 AFG2A CYP27C1 CATIP ZNF562 SHISA9 PEX26 PTGES3L NOL9 POLN WDR1 TVP23C CHMP4B EFCAB12 ZNF519
XKR9 RHBG CCNB3P1 LRRC74B LRTOMT DAND5 PRPF19 NACC1 DMAC2L PTGR2 ZNF814 TRIM41 MTND4P30 NUTF2P3 MINK1 NMTRS-TGA3-1 IGHD1-1 IGHD1-14 IGHD1-20 IGHD1-26 IGHD1-7 IGHD1OR15-1A IGHD1OR15-1B IGHD2-21 IGHD4-11
IGHD4-17 IGHD4-23 IGHD4-4 IGHD4OR15-4A IGHD4OR15-4B IGHD5-12 IGHD5-18 IGHD5-24 IGHD5-5 IGHD5OR15-5A IGHD5OR15-5B IGHD6-13 IGHD6-19 IGHD6-25 IGHD6-6 IGHD7-27 IGHVIII-22-2 TRBD1 TRDD1 TRDD2 TRDD3 TRIM60P10Y GNRHR2 BAG6 ELOCP4
PCSK7 WFDC1 ZBTB3 CARD14 FAM168B IGHD3OR15-3A IGHD3OR15-3B ODF2L OLA1P2 ABCA9 ST3GAL2 TSPY21P HDGF KRTAP5-14P ELOCP13 FRK MANSC1 TMEM116 FAAP24 MSH5 ZNF19 ZKSCAN3 YWHAEP2 MTND3P3 NELFB
CHAF1B GSTO2 TOGARAM2 ZNF385C INTU TAOK2 LYRM7 MARVELD3 RASEF IFT22 TSPY16P ZNF587 RPAP2 PBX2 HEMK1 NOS1 ZNF568 LRRD1 LRRC36 FBXL20 CEACAM22P CABP4 IGHD2OR15-2A IGHD2OR15-2B AMD1P4
